GO term: protein binding
Species: Xenopus tropicalis
Database: Gene Ontology annotations
Description: Binding to a protein.
Identifier: GO:0005515
Synonyms: protein amino acid binding
Parent terms: is a binding
Child terms with annotated genes: SNARE binding (58); opsonin binding (1); complement binding (1); G-protein alpha-subunit binding (10); fibronectin binding (3); p53 binding (9); dystroglycan binding (3); signaling receptor binding (595); calmodulin binding (63); lamin binding (1); profilin binding (3); beta-catenin binding (53); cytoskeletal protein binding (561); transcription factor binding (91); Wnt-protein binding (30); growth factor binding (46); enzyme binding (493); protein domain specific binding (29); cytokine binding (54); clathrin binding (24); cyclin binding (6); heat shock protein binding (37); translation initiation factor binding (13); G-protein beta-subunit binding (15); ubiquitin-like protein binding (64); GTPase activating protein binding (2); apolipoprotein binding (4); co-receptor binding (4); histone binding (80); identical protein binding (161); laminin binding (9); proteoglycan binding (4); phosphatidylinositol 3-kinase binding (8); insulin receptor substrate binding (4); transmembrane transporter binding (32); S100 protein binding (2); alpha-catenin binding (3); gamma-catenin binding (2); dynein light chain binding (8); dynein heavy chain binding (13); dynein intermediate chain binding (30); SMAD binding (28); virion binding (1); protein dimerization activity (315); calcium-dependent protein binding (9); cell adhesion molecule binding (201); protein kinase A binding (22); protein-folding chaperone binding (47); phosphoprotein binding (25); misfolded protein binding (8); dynein light intermediate chain binding (26); translation elongation factor binding (1); proline-rich region binding (1); connexin binding (1); 14-3-3 protein binding (3); hedgehog family protein binding (2); scaffold protein binding (1); cullin family protein binding (12); modification-dependent protein binding (55); exogenous protein binding (3)
Aspect: molecular function
Further genes annotated only to more specific terms: 2844
Evidence codes: IPI physical interaction; ISS sequence or structural similarity; TAS traceable author statement

Genes annotated directly (9):
- ccnd1 (cyclin D1): enables, IPI with UniProtKB:Q91727 PMID:17304238
- cdc27 (cell division cycle 27): enables, IPI with UniProtKB:Q8AVG7 PMID:22713866
- cdh1 (cadherin 1, type 1): enables, TAS (has input ctnnd1) PMID:32196547
- ctnnd1 (catenin delta 1): enables, TAS (has input cdh1) PMID:32196547
- dtl (denticleless E3 ubiquitin protein ligase homolog): enables, IPI with UniProtKB:F6VLN2 PMID:16949367
- lgr4 (leucine-rich repeat containing G protein-coupled receptor 4): enables, IPI with UniProtKB:Q2MKA7 PMID:23891289
- piwil2 (piwi-like RNA-mediated gene silencing 2): enables, IPI with UniProtKB:Q7ZYV9 PMID:19713941; IPI with UniProtKB:Q90WE3 PMID:19713941; IPI with UniProtKB:Q98SP8 PMID:19713941
- rspo2 (R-spondin 2): enables, TAS (part of negative regulation of BMP signaling pathway; part of lysosomal protein catabolic process; has input znrf3) PMID:35032551; TAS (part of negative regulation of BMP signaling pathway; part of lysosomal protein catabolic process; has input lgr5) PMID:35032551
- vcp (valosin containing protein): enables, ISS
